Organism: Homo sapiens
Source: GenCC gene-disease validity submissions

Genes (1):
- SRP72 (signal recognition particle 72): limited (autosomal dominant, Ambry Genetics); strong (autosomal dominant, Labcorp Genetics (formerly Invitae)) PMID:22541560 PMID:29146883; supportive (autosomal dominant, Orphanet) PMID:22541560; moderate (autosomal dominant, PanelApp Australia) PMID:22541560 PMID:31254415

Disease: autosomal dominant aplasia and myelodysplasia
Identifier: MONDO:0013851
